Organism: Homo sapiens
Source: Enrichr library TargetScan microRNA 2017
Set type: predicted targets of a microRNA
Resource: http://www.targetscan.org/

Genes (1905):
A1CF, AAK1, ABCA8, ABCA9, ABCE1, ABHD12B, ABL2, ABLIM1, ABLIM2, ABR, ACAA1, ACBD7, ACER3, ACKR2, ACLY, ACOT9, ACOX1, ACSL4, ACTR3, ADAM22, ADAM9, ADAMTS17, ADAMTS6, ADAMTS9, ADAMTSL3,
ADAR, ADARB2, ADAT2, ADCY1, ADCY7, ADCYAP1R1, ADGRA2, ADGRG6, ADGRL3, ADIPOR2, ADNP, ADRA2B, ADSS1, AEN, AFAP1, AFF2, AGER, AGFG1, AGL, AGPAT3, AGPS, AGXT2, AHCYL1, AHCYL2, AHI1,
AHRR, AK1, AK2, AKAP12, AKAP5, AKAP6, AKAP7, AKR1D1, ALDH1A3, ALDH1L2, ALKBH1, ALOX12B, ALOX5, ALPK3, ALS2, ALS2CL, AMBRA1, AMER1, AMER2, AMOT, ANAPC13, ANGPT2, ANGPTL1, ANK1, ANKFY1,
ANKH, ANKIB1, ANKRD13C, ANKRD18A, ANKRD33B, ANKRD34C, ANKRD54, ANKUB1, ANO6, ANTXR1, ANTXR2, ANXA11, AP3M1, AP3M2, APOBEC3F, APOL6, APOLD1, AQP8, ARFIP2, ARGFX, ARHGAP10, ARHGAP26, ARHGAP29, ARHGAP32, ARHGAP45,
ARHGEF10, ARHGEF12, ARHGEF17, ARHGEF6, ARHGEF7, ARID3B, ARK2C, ARL1, ARL11, ARL17A, ARL8B, ARRDC1-AS1, ARRDC4, ARSA, ASAP1, ASB14, ASB15, ASB4, ASPH, ASPRV1, ASXL1, ATG14, ATG7, ATMIN, ATOSA,
ATP10B, ATP11A, ATP1B4, ATP2C2, ATP5MC3, ATP5MF-PTCD1, ATP6V0A2, ATP8A1, ATP8A2, ATXN1L, AZIN1, B4GALT5, BABAM2, BAG1, BAIAP2, BAK1, BATF2, BAZ1A, BAZ2A, BAZ2B, BBS9, BCAM, BCAP29, BCAT1, BCDIN3D,
BCL10, BCL2L15, BCO2, BDH1, BDNF, BEND4, BHLHE41, BICRAL, BIRC3, BLTP3A, BMERB1, BMP3, BMPR2, BNC2, BRD3, BRI3, BSN, BTBD9, BTG1, BTNL9, C10orf105, C11orf21, C14orf180, C15orf40, C16orf82,
C17orf78, C18orf54, C18orf63, C1orf115, C1orf21, C1orf226, C1QB, C1RL, C2CD2, C2orf42, C3orf52, C3orf70, C5orf24, C5orf63, C6orf120, C7orf33, C8orf33, C8orf34, C9orf57, CA3, CAB39, CACNA1E, CADM2, CADM4, CALM3,
CALN1, CAMK1D, CAMK2N1, CAMKK2, CAMSAP1, CAMTA1, CAPZA2, CASK, CASKIN2, CASP14, CAST, CBFA2T2, CCDC137, CCDC149, CCDC3, CCDC43, CCDC50, CCDC88A, CCDC90B, CCDC93, CCL4L1, CCL4L2, CCN2, CCN5, CCNE2,
CCNG2, CCNI2, CCNT2, CCPG1, CCR7, CD109, CD160, CD177, CD1D, CD207, CD2AP, CD302, CD33, CD36, CD44, CD59, CD80, CD96, CD99L2, CDC14A, CDC42BPB, CDC42EP3, CDC42SE1, CDC42SE2, CDC50B,
CDH6, CDHR3, CDIN1, CDIP1, CDKL5, CDSN, CEACAM7, CEBPG, CELF1, CELF5, CELF6, CENPO, CEP350, CEP63, CERS6, CES4A, CFAP300, CFAP418, CFLAR, CGGBP1, CHCHD10, CHCHD3, CHD9, CHIC1, CHMP1B,
CHRNB2, CHST3, CHST6, CHTF8, CHURC1, CILP2, CISD3, CIT, CKAP2, CKAP4, CLCC1, CLDN12, CLDN18, CLDN3, CLEC2D, CLIC2, CLIC5, CLIP1, CLIP2, CLMN, CLN5, CLRN1, CLSPN, CLTRN, CLYBL,
CMC4, CMTM3, CMTM4, CNDP2, CNGA2, CNGB3, CNKSR2, CNOT6L, CNP, CNPY1, CNTD1, CNTN1, CNTN2, COG5, COG6, COL12A1, COL18A1, COL22A1, COL9A1, COMMD6, COX15, COX19, COX6B2, CPD, CPED1,
CPLX1, CPLX4, CPM, CPN2, CPSF2, CPSF4, CPT1A, CRB2, CREB3L2, CREBZF, CRIM1, CRP, CRX, CRY2, CSDE1, CSMD2, CSMD3, CSN3, CSNK1D, CSNK1E, CSNK1G1, CSNK1G3, CSRNP2, CST7, CSTPP1,
CTC1, CTCFL, CTIF, CTNNBIP1, CTNS, CTPS1, CTSC, CTSO, CTXN2, CTXN3, CUL3, CYBB, CYP19A1, CYP3A4, CYP3A5, CYP3A7, CYP46A1, CYP4A11, DACH1, DACT3, DAP, DBF4, DBNDD1, DBX2, DCAF12,
DCAF12L1, DCAF5, DCC, DCLK1, DCUN1D5, DCX, DDO, DDX11, DDX46, DDX51, DDX52, DDX6, DEFB118, DENND1B, DENND5B, DESI2, DGKE, DGKG, DHCR24, DHDDS, DHRS11, DHTKD1, DHX33, DHX35, DIS3,
DKK1, DLD, DMD, DMKN, DNAAF1, DNAI4, DNAJB6, DNAJC11, DNAJC16, DNAJC25, DNAJC6, DNAL1, DNALI1, DNASE2, DNMBP, DNMT3A, DNMT3B, DNTTIP2, DOLPP1, DPY19L2, DPY19L3, DPY30, DRC3, DRP2, DSEL,
DSG1, DTD1, DUOX1, DUSP16, DUSP3, DVL2, DYRK1A, E2F5, EARS2, EBPL, ECE1, ECPAS, EDAR, EEA1, EEPD1, EFCAB14, EFHD2, EFNA5, EFR3B, EHD1, EHF, EIF1AD, EIF2AK1, EIF2S2, EIF3A,
EIF4EBP1, EIF4EBP2, EIF4H, EIF5A2, ELAVL2, ELAVL3, ELOA, EMB, EMC6, EMILIN3, EML1, EMP1, EMP2, EMX1, EMX2, ENAH, ENC1, ENPEP, ENPP1, ENPP6, ENSA, ENTPD1, ENTPD6, EP400, EPB41L2,
EPG5, EPHA5, EPN2, EPS15, EPYC, ERAP2, ERBB4, ERBIN, ERC2, ERCC1, ERF, ERI2, ERLIN2, ERVFRD-1, ESAM, ESR1, ESRP1, ESRP2, ESYT3, ETV1, ETV3, ETV7, EVI2A, EVI5, EVL,
EXOSC1, EXOSC2, EXT2, EXTL3, EYA1, F2RL3, FAAP24, FADS1, FAF2, FAIM2, FAM107A, FAM107B, FAM110B, FAM120AOS, FAM120C, FAM124A, FAM13A, FAM149B1, FAM177A1, FAM177B, FAM184B, FAM219A, FAM221B, FAM222B, FAM241A,
FAM3A, FAM53B, FAM81A, FAM91A1, FANCD2, FARP1, FATE1, FAXDC2, FBXO22, FBXO28, FBXO31, FBXO38, FBXO45, FBXO47, FBXW11, FCER1G, FCGR1A, FCGR1BP, FEM1C, FERRY3, FEZ1, FGD4, FGF1, FHOD3, FIP1L1,
FKBP1A, FKBP6, FLG2, FMN1, FMNL3, FMOD, FNDC1, FOXA2, FOXA3, FOXD2, FOXE1, FOXH1, FOXL2NB, FOXN2, FOXN3, FOXO3, FOXP2, FOXP4, FRMD1, FRMPD4, FSTL5, FUT9, FXR1, FXR2, FXYD6,
FYB1, FYRD1, FZD3, G2E3, GAB1, GABARAP, GABBR2, GABRA4, GAD1, GAD2, GADL1, GALNT10, GALNT13, GANAB, GAREM2, GARIN1B, GATA6, GBP1, GCNT1, GCNT2, GCSAM, GCSH, GDF11, GDPD4, GEMIN5,
GFRA1, GGCX, GHR, GID8, GJC1, GLCCI1, GLI3, GLIS2, GLRA2, GLUD1, GLYATL3, GLYCTK, GNA13, GNAI2, GNAO1, GNE, GNL1, GNL3L, GNRHR, GOLGB1, GOLM1, GOLM2, GOSR1, GOT1, GPATCH8,
GPC5, GPC6, GPCPD1, GPD1, GPM6A, GPR162, GPR180, GPR183, GPR26, GPR6, GPR62, GPR88, GPRC5B, GPRIN3, GPS2, GPSM1, GREM1, GREM2, GRIA3, GRID1, GRIN2A, GRIN3A, GRK3, GRM6, GSPT1,
GSTM3, GSTM4, GSTZ1, GTF2H5, GTF3C3, GTPBP1, GUCD1, GUCY2C, GYPE, H2AJ, H2BC4, H2BW2, H6PD, HACD3, HACD4, HADHB, HAPLN1, HBP1, HDAC3, HDAC9, HDHD5, HECA, HECW1, HELZ, HEMK2,
HGSNAT, HIPK1, HIPK2, HLCS, HLF, HM13, HMCN1, HMGA2, HMGB3, HMGXB4, HNF4A, HNRNPC, HNRNPH3, HNRNPUL2, HOXA1, HPGDS, HPS5, HS3ST3A1, HS6ST3, HSBP1, HSPA5, HSPB6, HTATIP2, HTR7, HTRA4,
IBA57, ICA1L, ICAM1, IDS, IER3, IFIT2, IGBP1, IGDCC3, IGDCC4, IGF1, IGF1R, IGF2BP1, IGSF23, IGSF5, IHH, IKBKB, IKZF1, IKZF2, IKZF4, IL12RB2, IL18R1, IL1R1, IL21R, IL22RA1, IL2RA,
IL33, IL36RN, IL37, IL6R, IMMT, INA, INAVA, ING3, INO80D, INPP4A, INSL3, INSM2, INTS4, INTS6L, IPCEF1, IPO5, IQCE, IQCH, IQCJ, IQSEC1, IQSEC3, IRAG1, IRAK2, IRAK3, IRF1,
ISLR2, ISX, ITGA2, ITPRIPL2, ITSN1, IYD, JAG1, JAKMIP2, JMJD1C, JMJD6, JMJD7, JPH4, KANSL1L, KANSL3, KAT2B, KCNAB2, KCND2, KCNG3, KCNH1, KCNIP1, KCNK10, KCNMA1, KCNMB4, KCNN3, KCNQ3,
KCNQ5, KCNT2, KCTD10, KCTD14, KCTD18, KCTD7, KCTD9, KDM4C, KDM5A, KIAA0232, KIAA0319, KIAA0408, KIAA0930, KIAA1143, KIAA1671, KIF11, KIF3A, KIT, KLB, KLF11, KLF12, KLF13, KLF9, KLHDC1, KLHDC2,
KLHL18, KLHL24, KLHL30, KLHL4, KLHL42, KLHL5, KLHL6, KLHL9, KLK10, KLLN, KMT2E, KMT5B, KNSTRN, KPNA6, KRT38, KRT82, KSR1, KSR2, L3MBTL1, LACC1, LACTB, LAGE3, LAMC2, LARP1, LARP4B,
LCE2C, LCLAT1, LCN2, LCOR, LDB3, LDLRAD3, LDLRAD4, LEMD2, LGALS8, LGI3, LHFPL2, LHFPL3, LHX8, LIFR, LIMK2, LIN54, LIN9, LIPH, LITAF, LMAN2L, LMTK2, LMX1A, LNPK, LONRF2, LOX,
LOXL4, LPAR4, LPGAT1, LPIN1, LPP, LRAT, LRATD1, LRATD2, LRCH1, LRCH2, LRP2BP, LRP6, LRRC32, LRRC55, LRRC59, LRRC75A, LRRC8A, LRRC8B, LRRFIP1, LRTM2, LSG1, LSM11, LSMEM1, LY6G5B, LY75-CD302,
MACIR, MAGEB4, MAGT1, MALT1, MAML1, MAP1B, MAP2, MAP2K7, MAP3K13, MAP3K2, MAP3K9, MAP4, MAP6, MAP7, MAP7D3, MAPKAPK3, MAPRE1, MAPRE2, MARCHF4, MARCHF6, MARCKS, MARF1, MARVELD1, MASP1, MAT2A,
MATCAP2, MAVS, MBL2, MBP, MC2R, MCF2L, MCM10, MCM4, MCMBP, MCTP2, ME3, MECP2, MECR, MED13, MED19, MED21, MEGF11, MEGF9, MEOX1, METTL8, MEX3A, MFAP3L, MFF, MGME1, MGRN1,
MIB1, MICAL3, MID2, MIPOL1, MKI67, MKNK1, MLC1, MLLT6, MLST8, MMACHC, MMD, MME, MMGT1, MOB3B, MPEG1, MPPED2, MR1, MRO, MRPL19, MRPS25, MRPS6, MSANTD1, MSC, MSR1, MTAP,
MTCL1, MTCL3, MTF2, MTG2, MTMR10, MTNAP1, MTR, MTRF1L, MTRFR, MTSS2, MTUS2, MTX3, MUC20, MVB12B, MYH7B, MYLK3, MYO18A, MYO5B, MYO6, MYOM3, N4BP1, N4BP2L1, N4BP3, NAA38, NALF1,
NANOS1, NANOS2, NAT16, NAV3, NBEA, NBPF11, NBR1, NCAM1, NCMAP, NDST3, NDUFB4, NDUFC2-KCTD14, NDUFS1, NDUFS2, NEBL, NECTIN4, NEDD4, NEFL, NEGR1, NELL2, NETO1, NFIA, NFKB2, NFX1, NFYA,
NGFR, NHLRC2, NIN, NIPAL4, NLGN1, NLRP1, NLRP8, NME7, NMT1, NOD2, NOL10, NOX1, NPR3, NPTN, NPY1R, NPY2R, NR4A2, NREP, NRG2, NRG4, NRXN3, NSL1, NT5C2, NT5DC3, NTRK2,
NTRK3, NUDCD3, NUDT16, NUDT19, NUDT4, NUFIP2, NUP35, NUP43, NUP88, NUP98, NUTM2G, OAS1, OAT, OC90, OCA2, ODF2L, OGG1, OLAH, OLFML2A, OLFML2B, OLIG2, OMD, ONECUT1, OPA3, OPRM1,
ORC4, OSBP2, OSBPL3, OSBPL9, OTOR, OTUD4, OTUD6B, OTUD7B, OTULIN, OTX2, OVOL1, P2RX6, P2RY1, PABPC4, PACS2, PACSIN3, PADI2, PAFAH2, PAG1, PAGR1, PAIP2B, PALLD, PAPLN, PAPOLB, PAPPA,
PAQR4, PARP14, PARP8, PARVA, PASK, PATJ, PBRM1, PBX1, PCBD1, PCDH17, PCDH19, PCDHA1, PCDHA10, PCDHA11, PCDHA12, PCDHA13, PCDHA2, PCDHA3, PCDHA4, PCDHA5, PCDHA6, PCDHA7, PCDHA8, PCDHA9, PCDHAC1,
PCDHAC2, PCMT1, PCNP, PCP4, PCSK2, PCSK5, PDAP1, PDCD2, PDE11A, PDE3A, PDE4B, PDE4D, PDE7A, PDE7B, PDGFB, PDGFD, PDIA3, PDLIM3, PDP1, PDPK1, PDPN, PDPR, PDS5B, PDXK, PECAM1,
PEG3, PELI2, PEX2, PGM2L1, PGM3, PGPEP1, PGR, PHACTR2, PHB2, PHC1, PHF14, PHF20L1, PHF8, PHOX2B, PHYHD1, PIEZO2, PIGA, PIGM, PIGP, PIGR, PIGW, PIK3C2A, PIK3R5, PIP4K2A, PIP4K2B,
PIPOX, PKHD1, PKIG, PLA2G2D, PLA2R1, PLAG1, PLAGL2, PLAT, PLD5, PLD6, PLEKHG1, PLEKHG4B, PLEKHH1, PLEKHM2, PLEKHM3, PLEKHS1, PLGLB1, PLGLB2, PLK4, PLOD2, PLPBP, PLPP3, PLRG1, PLXDC1, PLXDC2,
PLXNA1, PLXNA2, PMEPA1, PNKD, PNMA2, PNPLA4, POFUT1, POGK, POGZ, POLR2D, POLR2I, POLR3G, PON3, POSTN, POU2F1, POU2F3, POU6F1, PPARA, PPCDC, PPM1E, PPM1J, PPP1CB, PPP1R12B, PPP1R9A, PPP2CA,
PPP2R2A, PPP2R2C, PREPL, PRKAA2, PRKACA, PRKACB, PRKACG, PRKCA, PRKCD, PRKCI, PRKN, PRKX, PRLR, PRM2, PROCR, PRP4K, PRPF38A, PRR12, PRR15L, PRR3, PRRC2B, PRRC2C, PRRG4, PRRT2, PRSS23,
PRXL2C, PSD3, PSG7, PSMB2, PSMD14, PSMD5, PSME4, PTAR1, PTCD1, PTCH1, PTCH2, PTDSS1, PTEN, PTER, PTGDR, PTP4A2, PTPMT1, PTPN14, PTPN2, PTPN3, PTPRO, PTPRT, PTPRZ1, PURG, PVR,
PWWP2A, PXDN, PXT1, PYGO2, QKI, QRSL1, QSER1, R3HCC1, RAB10, RAB14, RAB23, RAB26, RAB33B, RAB35, RAB37, RAB3B, RAB3D, RAB5B, RAB9B, RABL2A, RABL2B, RABL3, RAD18, RAG2, RALGPS2,
RAP1GAP, RASA4, RASAL2, RASD2, RASGRF1, RASL10B, RASSF8, RAX, RBBP4, RBCK1, RBFOX2, RBM15B, RBM20, RBM25, RBM4, RBM47, RBMS2, RC3H1, RCAN2, RCOR1, REEP3, RELA, RELN, REPS2, RETREG1,
RETSAT, REXO1L1P, RFLNA, RFX5, RGL1, RGS5, RHAG, RHD, RHOBTB1, RHOU, RHPN1, RICTOR, RIMKLA, RIMS2, RIMS3, RIMS4, RINL, RLIM, RND2, RNF112, RNF144A, RNF150, RNF185, RNF220, RNF26,
RNF4, RNF40, RNF43, RNF8, ROBO2, ROR1, RORC, RPA1, RPH3A, RPL22, RPP14, RPP25, RPP30, RPS6KB1, RPS6KL1, RPTOR, RPUSD4, RRP15, RRP7A, RSL1D1, RSPO4, RTL10, RUBCN, RUBCNL, RUSC1,
RWDD2B, RXFP3, S100A2, S100A7A, S1PR1, S1PR3, SAA2, SACK1H, SAMD5, SAMD9, SAMTOR, SAP130, SAPCD2, SATB2, SAV1, SAXO6, SBK1, SBNO1, SBSPON, SC5D, SCAMP1, SCARA5, SCN2B, SCN8A, SCNM1,
SCP2, SCRG1, SDC1, SDC3, SDHC, SDK2, SDR42E1, SEC22A, SEC23IP, SEC63, SEL1L, SEMA3C, SEMA4A, SEMA5A, SEMA6D, SENP1, SENP5, SEPTIN11, SERF2, SERP1, SERTM1, SESTD1, SET, SETD3, SETD6,
SETD7, SETDB2, SETX, SF3A1, SF3B3, SFMBT2, SFRP1, SFTA3, SFXN2, SGCB, SGMS1, SGMS2, SGO1, SGTB, SH2B3, SH2D3C, SH3BGRL2, SH3BP2, SH3PXD2A, SH3TC2, SHISA7, SHISA9, SHOX2, SI, SIAH3,
SIK1, SIKE1, SIM2, SIPA1L2, SIPA1L3, SIRT2, SIX1, SKA3, SKI, SKP1, SLA2, SLAIN2, SLAMF8, SLC10A1, SLC10A2, SLC10A7, SLC12A5, SLC16A12, SLC16A2, SLC19A4P, SLC1A3, SLC1A5, SLC24A2, SLC24A4, SLC25A15,
SLC25A28, SLC25A4, SLC26A2, SLC26A9, SLC27A2, SLC29A4, SLC2A1, SLC30A6, SLC35F1, SLC35H1, SLC38A4, SLC39A12, SLC39A8, SLC41A1, SLC46A1, SLC46A3, SLC47A2, SLC4A4, SLC4A7, SLC5A7, SLC60A1, SLC66A1LP, SLC6A1, SLC6A12, SLC7A14,
SLC7A6, SLCO4C1, SLIT1, SLITRK2, SMAD2, SMAD3, SMARCC1, SMARCD1, SMC1A, SMC2, SMG1, SMIM12, SMIM14, SMIM21, SMNDC1, SMOC1, SMPD3, SMURF1, SMYD1, SNAP29, SND1, SNED1, SNRNP48, SNRPE, SNTB1,
SNX19, SNX30, SOCS4, SOCS6, SORBS1, SORCS1, SORCS2, SORL1, SOS2, SOX2, SOX5, SOX9, SP1, SPATA21, SPATA46, SPATA6L, SPDYA, SPICE1, SPIN1, SPNS2, SPOCK2, SPRR2E, SPRY3, SPRYD7, SPSB3,
SPTBN5, SPTLC2, SPTY2D1, SRD5A3, SREK1IP1, SRGAP1, SRGAP2, SRGAP3, SRGN, SRPK1, SRPRA, SRSF1, SSMEM1, SSTR5, ST3GAL1, ST8SIA1, ST8SIA3, ST8SIA4, ST8SIA6, STAP1, STARD13, STARD7, STARD9, STC2, STEAP1B,
STEAP4, STIMATE, STK32B, STK35, STK38L, STMN2, STN1, STPG4, STRA6, STRADB, STUM, STX17, STX2, STX3, STXBP4, SURF4, SUSD5, SV2B, SVIL, SWT1, SYDE1, SYN2, SYNC, SYNDIG1, SYNDIG1L,
SYNGR3, SYNJ1, SYNM, SYNPR, SYNRG, SYPL2, SYS1, SYT15, SYT6, TAB2, TACC1, TACR1, TADA2B, TAF1, TAF1D, TAF2, TAF9B, TAFA1, TANC2, TAOK1, TBC1D1, TBC1D14, TBC1D20, TBC1D22B, TBC1D30,
TBL1X, TBX15, TBX3, TBX4, TC2N, TCAIM, TCF3, TCP11, TCTA, TEAD1, TEAD3, TEF, TEFM, TENM4, TENT4A, TENT5B, TENT5D, TET2, TEX56P, TFDP1, TGFBR2, TGM4, TGS1, THNSL1, THRB,
THSD4, THUMPD2, TIA1, TIGAR, TIMM21, TIMM44, TIMP2, TINAG, TIPE1, TKTL1, TLCD2, TLCD4, TLL1, TLR5, TMCC1, TMED5, TMED7, TMEM101, TMEM123, TMEM135, TMEM144, TMEM158, TMEM170B, TMEM183A, TMEM185A,
TMEM192, TMEM212, TMEM252, TMEM26, TMEM260, TMEM263, TMEM37, TMEM52B, TMEM71, TMEM86A, TMEM87A, TMEM9, TMEM91, TMOD2, TMPRSS11BNL, TMTC1, TMTC2, TNFAIP2, TNFRSF10D, TNFRSF9, TNFSF10, TNFSF15, TNFSF4, TNKS, TNNI1,
TNS1, TOR1AIP2, TOR1B, TP53INP1, TP53RK, TP73, TPD52, TPPP2, TPSAB1, TPSB2, TPT1, TRABD, TRAF1, TRAF3, TRAK1, TRANK1, TRAPPC10, TRDMT1, TRIAP1, TRIB1, TRIL, TRIM26, TRIM36, TRIM38, TRIM58,
TRIM66, TRIM67, TRIM73, TRIM74, TRMT5, TRMT9B, TRPC5, TRPC6, TRPM6, TRPM7, TRPM8, TRPS1, TRPV1, TRRAP, TSC22D3, TSFM, TSHZ2, TSKU, TSLIG3B, TSLP, TSPAN11, TSPAN12, TSPAN18, TSPAN3, TSPAN33,
TSPAN9, TTBK1, TTC19, TTC22, TTC39C, TTC8, TTPAL, TTYH2, TWIST2, TXLNG, TXNDC5, TXNRD3, TYMS, TYSND1, TYW1, TYW1B, UBAP1, UBASH3B, UBE2D4, UBE2E1, UBE2H, UBE2M, UBL3, UBR7, UCHL3,
UCK1, UCK2, UFD1, UFM1, UGT3A1, ULBP1, ULK2, UNC13A, UNC5B, UNC5C, UPF2, UQCC1, UQCC3, USF3, USO1, USP20, USP31, USP37, USP45, USP46, USP51, USP8, UVRAG, VAMP2, VANGL1,
VANGL2, VAPA, VAPB, VAV1, VAX1, VBP1, VEGFD, VIPR1, VPS26B, VPS37A, VPS37C, VSTM4, VXN, WARS2, WASHC4, WDCP, WDR36, WDR45B, WDR91, WFDC11, WHAMM, WNT8B, WSB2, WSCD1, WSCD2,
WWC2, XKR4, XKR6, XPR1, XYLB, XYLT1, YAF2, YBX2, YBX3, YRDC, YTHDC1, YWHAG, YWHAZ, YY1, ZBTB1, ZBTB14, ZBTB18, ZBTB40, ZBTB43, ZBTB46, ZBTB6, ZBTB7C, ZC2HC1A, ZC3H12B, ZDHHC21,
ZDHHC3, ZEB2, ZFHX2, ZFP14, ZFP3, ZFP69, ZFTA, ZFYVE26, ZIC1, ZIC2, ZKSCAN3, ZMYM2, ZNF10, ZNF100, ZNF106, ZNF107, ZNF117, ZNF138, ZNF185, ZNF250, ZNF253, ZNF254, ZNF276, ZNF282, ZNF318,
ZNF320, ZNF326, ZNF33A, ZNF33B, ZNF343, ZNF345, ZNF362, ZNF367, ZNF385C, ZNF419, ZNF43, ZNF493, ZNF507, ZNF555, ZNF557, ZNF562, ZNF563, ZNF566, ZNF569, ZNF577, ZNF583, ZNF592, ZNF594, ZNF607, ZNF609,
ZNF618, ZNF620, ZNF641, ZNF646, ZNF678, ZNF680, ZNF689, ZNF695, ZNF704, ZNF705A, ZNF705D, ZNF708, ZNF709, ZNF714, ZNF721, ZNF766, ZNF773, ZNF780A, ZNF780B, ZNF781, ZNF790, ZNF791, ZNF793, ZNF814, ZNF90,
ZPLD1, ZRANB2, ZSCAN29, ZXDC, ZYG11B

Gene set: hsa-miR-4694-5p
